GO term: choline transmembrane transporter activity
Species: Caenorhabditis elegans
Database: Gene Ontology annotations
Description: Enables the transfer of choline from one side of a membrane to the other. Choline (2-hydroxyethyltrimethylammonium) is an amino alcohol that occurs widely in living organisms as a constituent of certain types of phospholipids and in the neurotransmitter acetylcholine.
Identifier: GO:0015220
Synonyms: choline permease activity
Parent terms: is a transmembrane transporter activity
Child terms with annotated genes: choline:sodium symporter activity (1)
Aspect: molecular function
Evidence codes: IDA direct assay; IEA electronic annotation; ISS sequence or structural similarity

Genes annotated directly (2):
- cho-1 (High-affinity choline transporter 1): enables, IDA PMID:16763028; IEA; ISS PMID:10649566
- C09D4.1 (putative MFS-type transporter C09D4.1): enables, IEA
